Organism: Homo sapiens
Source: Harmonizome dataset MW Enzyme Metabolite Associations
Set type: metabolite
Association: protein-metabolite associations from low-throughput or high-throughput metabolomics studies
Measurement: association by data aggregation

Genes (102):
- AASS (aminoadipate-semialdehyde synthase)
- AKR1A1 (aldo-keto reductase family 1 member A1)
- AKR1B1 (aldo-keto reductase family 1 member B)
- AKR1B10 (aldo-keto reductase family 1 member B10)
- AKR1C1 (aldo-keto reductase family 1 member C1)
- AKR1C2 (aldo-keto reductase family 1 member C2)
- AKR1C3 (aldo-keto reductase family 1 member C3)
- AKR1C4 (aldo-keto reductase family 1 member C4)
- AKR1D1 (aldo-keto reductase family 1 member D1)
- ALDH1B1 (aldehyde dehydrogenase 1 family member B1)
- ALDH1L1 (aldehyde dehydrogenase 1 family member L1)
- ALDH2 (aldehyde dehydrogenase 2 family member)
- ALDH3A1 (aldehyde dehydrogenase 3 family member A1)
- ALDH3A2 (aldehyde dehydrogenase 3 family member A2)
- ALDH4A1 (aldehyde dehydrogenase 4 family member A1)
- ALDH6A1 (aldehyde dehydrogenase 6 family member A1)
- ALDH7A1 (aldehyde dehydrogenase 7 family member A1)
- ALDH9A1 (aldehyde dehydrogenase 9 family member A1)
- BLVRA (biliverdin reductase A)
- BLVRB (biliverdin reductase B)
- BST1 (bone marrow stromal cell antigen 1)
- CBR1 (carbonyl reductase 1)
- CBR3 (carbonyl reductase 3)
- CYP1A1 (cytochrome P450 family 1 subfamily A member 1)
- CYP1A2 (cytochrome P450 family 1 subfamily A member 2)
- CYP1B1 (cytochrome P450 family 1 subfamily B member 1)
- CYP2A13 (cytochrome P450 family 2 subfamily A member 13)
- CYP2A6 (cytochrome P450 family 2 subfamily A member 6)
- CYP2A7 (cytochrome P450 family 2 subfamily A member 7)
- CYP2B6 (cytochrome P450 family 2 subfamily B member 6)
- CYP2C19 (cytochrome P450 family 2 subfamily C member 19)
- CYP2C8 (cytochrome P450 family 2 subfamily C member 8)
- CYP2C9 (cytochrome P450 family 2 subfamily C member 9)
- CYP2D7 (cytochrome P450 family 2 subfamily D member 7 (gene/pseudogene))
- CYP2E1 (cytochrome P450 family 2 subfamily E member 1)
- CYP2F1 (cytochrome P450 family 2 subfamily F member 1)
- CYP2J2 (cytochrome P450 family 2 subfamily J member 2)
- CYP2S1 (cytochrome P450 family 2 subfamily S member 1)
- CYP3A4 (cytochrome P450 family 3 subfamily A member 4)
- CYP3A5 (cytochrome P450 family 3 subfamily A member 5)
- CYP3A7 (cytochrome P450 family 3 subfamily A member 7)
- CYP3A7-CYP3A51P (CYP3A7-CYP3A51P readthrough)
- CYP7B1 (cytochrome P450 family 7 subfamily B member 1)
- DHCR24 (24-dehydrocholesterol reductase)
- DHCR7 (7-dehydrocholesterol reductase)
- DHFR (dihydrofolate reductase)
- DHFR2 (dihydrofolate reductase 2)
- DHRS3 (dehydrogenase/reductase 3)
- DHRS4 (dehydrogenase/reductase 4)
- DPYD (dihydropyrimidine dehydrogenase)
- FAR1 (fatty acyl-CoA reductase 1)
- FAR2 (fatty acyl-CoA reductase 2)
- FASN (fatty acid synthase)
- FDFT1 (farnesyl-diphosphate farnesyltransferase 1)
- FMO1 (flavin containing dimethylaniline monoxygenase 1)
- FMO3 (flavin containing dimethylaniline monoxygenase 3)
- G6PD (glucose-6-phosphate dehydrogenase)
- GFUS (GDP-L-fucose synthase)
- GLUD1 (glutamate dehydrogenase 1)
- GMPR (guanosine monophosphate reductase)
- GMPR2 (guanosine monophosphate reductase 2)
- GRHPR (glyoxylate and hydroxypyruvate reductase)
- GSR (glutathione-disulfide reductase)
- HMGCR (3-hydroxy-3-methylglutaryl-CoA reductase)
- HSD11B1 (hydroxysteroid 11-beta dehydrogenase 1)
- HSD17B1 (hydroxysteroid 17-beta dehydrogenase 1)
- HSD17B12 (hydroxysteroid 17-beta dehydrogenase 12)
- HSD17B3 (hydroxysteroid 17-beta dehydrogenase 3)
- HSD17B6 (hydroxysteroid 17-beta dehydrogenase 6)
- HSD17B7 (hydroxysteroid 17-beta dehydrogenase 7)
- IDH1 (isocitrate dehydrogenase (NADP(+)) 1)
- IDH2 (isocitrate dehydrogenase (NADP(+)) 2)
- KDSR (3-ketodihydrosphingosine reductase)
- KMO (kynurenine 3-monooxygenase)
- LBR (lamin B receptor)
- ME1 (malic enzyme 1)
- MECR (mitochondrial trans-2-enoyl-CoA reductase)
- MTHFD1 (methylenetetrahydrofolate dehydrogenase, cyclohydrolase and formyltetrahydrofolate synthetase 1)
- MTHFR (methylenetetrahydrofolate reductase)
- NADK (NAD kinase)
- NNT (nicotinamide nucleotide transhydrogenase)
- NOS1 (nitric oxide synthase 1)
- NOS2 (nitric oxide synthase 2)
- NOS3 (nitric oxide synthase 3)
- NSDHL (NAD(P) dependent 3-beta-hydroxysteroid dehydrogenase NSDHL)
- PGD (phosphogluconate dehydrogenase)
- PYCR1 (pyrroline-5-carboxylate reductase 1)
- PYCR2 (pyrroline-5-carboxylate reductase 2)
- QDPR (quinoid dihydropteridine reductase)
- RDH10 (retinol dehydrogenase 10)
- RDH11 (retinol dehydrogenase 11)
- RDH12 (retinol dehydrogenase 12)
- RDH13 (retinol dehydrogenase 13)
- RDH8 (retinol dehydrogenase 8)
- SPR (sepiapterin reductase)
- SRD5A1 (steroid 5 alpha-reductase 1)
- SRD5A2 (steroid 5 alpha-reductase 2)
- SRD5A3 (steroid 5 alpha-reductase 3)
- TECR (trans-2,3-enoyl-CoA reductase)
- TM7SF2 (transmembrane 7 superfamily member 2)
- TXNRD1 (thioredoxin reductase 1)
- TXNRD2 (thioredoxin reductase 2)

Gene list: NADP+
Link: https://www.kegg.jp/entry/C00006
